Set: Mouth ulcers 6149 1
Species: Homo sapiens
Database: Enrichr library UK Biobank GWAS v1
Set type: genes mapped to variants associated with a trait
Resource: https://www.ukbiobank.ac.uk/tag/gwas/

Genes (45):
- ARL17B (ARF like GTPase 17B)
- ARNT (aryl hydrocarbon receptor nuclear translocator)
- ATF6B (activating transcription factor 6 beta)
- BLID (BH3-like motif containing, cell death inducer)
- BTNL2 (butyrophilin like 2)
- CCR3 (C-C motif chemokine receptor 3)
- CEBPB (CCAAT enhancer binding protein beta)
- COPZ2 (coat protein complex I subunit zeta 2)
- CRB1 (crumbs cell polarity complex component 1)
- CRHR1 (corticotropin releasing hormone receptor 1)
- FCGR3B (Fc gamma receptor IIIb)
- GATAD1 (GATA zinc finger domain containing 1)
- GDF15 (growth differentiation factor 15)
- GSDMD (gasdermin D)
- H4C11 (H4 clustered histone 11)
- HLA-B (major histocompatibility complex, class I, B)
- HLA-DPB1 (major histocompatibility complex, class II, DP beta 1)
- HLA-DQA1 (major histocompatibility complex, class II, DQ alpha 1)
- IER3 (immediate early response 3)
- IKZF1 (IKAROS family zinc finger 1)
- IL10 (interleukin 10)
- IL12B (interleukin 12B)
- IL12RB1 (interleukin 12 receptor subunit beta 1)
- IQCJ (IQ motif containing J)
- IQCJ-SCHIP1 (IQCJ-SCHIP1 readthrough)
- IRF5 (interferon regulatory factor 5)
- IRF8 (interferon regulatory factor 8)
- LYZ (lysozyme)
- MFSD1 (major facilitator superfamily domain containing 1)
- NOD2 (nucleotide binding oligomerization domain containing 2)
- NSMCE2 (NSE2 SUMO ligase component of SMC5/6 complex)
- OR12D3 (olfactory receptor family 12 subfamily D member 3)
- OTOL1 (otolin 1)
- PDE4D (phosphodiesterase 4D)
- PPP5C (protein phosphatase 5 catalytic subunit)
- PRDM1 (PR/SET domain 1)
- QTMAN (queuosine-tRNA mannosyltransferase)
- RIPK2 (receptor interacting serine/threonine kinase 2)
- STAT4 (signal transducer and activator of transcription 4)
- STAT5B (signal transducer and activator of transcription 5B)
- TICAM1 (TIR domain containing adaptor molecule 1)
- TRIM31 (tripartite motif containing 31)
- TRIM59 (tripartite motif containing 59)
- ZBTB12 (zinc finger and BTB domain containing 12)
- ZSCAN31 (zinc finger and SCAN domain containing 31)
